Phenotype: abnormal stapedial artery topology
Species: Mus musculus
Database: Mouse Genome Informatics, Mammalian Phenotype annotations of single-gene genotypes
Description: abnormal location or orientation of the small artery that passes through the ring of the stapes; while the stapedial artery is a temporary artery thought to disappear at late embryonic stage in humans, the mouse stapedial artery is complete by E13 and persists into adulthood
Identifier: MP:0013871
Parent terms: is a abnormal stapedial artery morphology

Genes whose perturbation gives this phenotype (2):
- H13 (histocompatibility 13): H13<tm1b(KOMP)Wtsi>/H13<tm1b(KOMP)Wtsi>
- Sh3pxd2a (SH3 and PX domains 2A): Sh3pxd2a<tm1b(EUCOMM)Wtsi>/Sh3pxd2a<tm1b(EUCOMM)Wtsi>
